Organism: Gallus gallus
Source: Gene Ontology annotations
Aspect: cellular component
Evidence codes: IBA biological aspect of ancestor; ISS sequence or structural similarity

Genes annotated directly (3):
- CDIP1 (cell death-inducing p53 target 1): is active in, IBA
- LITAF (lipopolysaccharide induced TNF factor): is active in, IBA | located in, ISS
- LOC107054634 (lipopolysaccharide-induced tumor necrosis factor-alpha factor homolog): is active in, IBA

GO term: cytoplasmic side of late endosome membrane
The leaflet of the late endosome membrane that faces the cytoplasm, including any protein embedded in, attached to, or peripherally associated with it.
Identifier: GO:0098560
Synonyms: external leaflet of late endosome membrane; external side of late endosome membrane
Parent terms: is a cytoplasmic side of endosome membrane; part of late endosome membrane
